Organism: Mus musculus
Source: miEAA, miRWalk Diseases mature

microRNAs (3):
mmu-miR-137-5p mmu-miR-137-3p mmu-miR-124-3p

microRNA set: Nervous System Neoplasms
